increased hemolymphoid system tumor incidence
Mus musculus, Mouse Genome Informatics, Mammalian Phenotype annotations of single-gene genotypes

greater than the expected number of tumors originating in the hemolymphoid system in a given population in a given time period

Identifier: MP:0010296
Synonyms: increased haemolymphoid system tumour incidence; increased haemolymphoid tumour incidence; increased hemolymphoid tumor incidence
Parent terms: is a increased organ/body region tumor incidence
Child terms with annotated genes: increased leukemia incidence (42); increased spleen neoplasm incidence (4); increased myeloid sarcoma incidence (4); increased lymphoma incidence (174); increased thymoma incidence (3)

Genes whose perturbation gives this phenotype (5):
- Crebbp (CREB binding protein): Crebbp<tm1Dli>/Crebbp<+> PMID:10673499
- Jak2 (Janus kinase 2): Jak2<tm1.2Ble>/Jak2<+> PMID:20541703
- Kmt2a (lysine (K)-specific methyltransferase 2A): Kmt2a<tm2(MLLT3)Thr>/Kmt2a<tm2(MLLT3)Thr> PMID:16551973
- Mir146 (microRNA 146): Mir146<tm2.1Bal>/Mir146<tm2.1Bal> PMID:21555486
- Msh6 (mutS homolog 6): Msh6<tm1Htr>/Msh6<tm1Htr> PMID:10545954

Further genes annotated to more specific terms (196):
Myc, Dkc1, Sod2, Hic1, Mirc30, Ssbp2, Fdxr, Zfp871, Suv39h1, Hat1, Msh2, Chordc1, Terc, Tpx2, Apex1, Rcbtb2, Cdkn2c, Uimc1, Becn1, Mdm2, Bub1b, Smap1, Epm2a, Recql4, Blnk,
Stk4, S100a4, Pold1, Rbbp8, Lpo, Pole4, Trp53bp2, Tlr7, Zfp14, Sav1, Mcm3, Tcf3, S1pr2, Cebpa, Flcn, Plk1, Inpp5d, Ski, Pten, Rigi, Mtus1, Chfr, Soat1, Dclre1a, Samd9l,
Wwox, Blm, Ifng, Rpa1, Fen1, Nfe2, Cdkn1a, Hr, Flt3, Eaf2, Egr1, Ncoa3, Prdx1, Dna2, Rgsc142, Brca2, Fhit, Ing2, Bap1, Zfand2b, Tgfbi, Tbrg1, Gpx7, Ppp5c, Mlh1,
Tsil, Spi1, Rnf8, Nsmce2, Ung, Pdcd4, Abraxas1, Brip1, Lig4, Mcm4, Aurka, Chd2, Trim62, Prkdc, Igh-V, Sirt2, Fbxo4, Bad, Klf14, Trim37, Hephl1, Ikzf1, Pml, Rassf5, Tet2,
Slc33a1, Igha, Irf1, Ikzf3, Kitl, Ing1, Pcbp4, Usp44, Trp53bp1, Mzf1, Bin3, Rb1, Pms2, Mtss1, Met, Anxa7, Esr2, Aire, Rbm38, Smg1, Myh14, Trp53, Abraxas2, Atm, Ighm,
Cop1, Tusc2, Skil, Phf6, Arid4a, Suz12, Robo1, Rassf1, Stag1, Nme1, Irf8, Prf1, Bmf, Rc3h1, Mtf1, Suv39h2, Cul9, Hmga1, Thim, Fli1, Srpx, H2ax, Rbm15, Igh, Per2,
Ctsg, Tmprss11d, Xrcc6, Smurf2, Trp73, Tnk1, Sipa1, Rint1, Runx1, Prdm2, Fasl, Rad50, Kras, Exo1, Stk38, Slc29a3, Atad5, Pole, Htatip2, Nbn, Sptbn1, Polg, Cdc20, Mcm2, Nf1,
Nf2, Mgmt, Lzts1, Tnfrsf13b, E2f1, Ptch1, Bcl2, Ndrg2, Brca1, Etv6, Lig1, Trp63, Zeb1, Pinx1, Cdkn2a, Alox15, Hace1, Rarres1, Bub1, Mus81, Asxl1
